# negative regulation of developmental pigmentation

Organism: Sus scrofa
Source: Gene Ontology annotations
Aspect: biological process
Evidence codes: IEA electronic annotation

Any process that decreases the frequency, rate or extent of the developmental process that results in the deposition of coloring matter in an organism.

Genes annotated directly (1):
- TPCN2 (two pore segment channel 2): involved in, IEA

Identifier: GO:0048086
Synonyms: down regulation of developmental pigmentation; down-regulation of developmental pigmentation; downregulation of developmental pigmentation
Parent terms: is a regulation of developmental pigmentation; is a negative regulation of biological process
Regulates: negatively regulates developmental pigmentation
